# Encephalopathy, Toxic

Organism: Homo sapiens
Source: Enrichr library DisGeNET
Set type: genes associated with a disease
Resource: https://www.disgenet.org

Genes (26):
TGM1, BCL2L1, ABCB1, CASP3, NFE2L2, CD3D, SRSF5, GABRR2, ALOX5AP, CCK, CRISPLD2, CYP3A5, ADRA1B, PON1, PRKCD, MTOR, TIMP3, PLAT, RNASE6, NQO1, BCHE, LAT, ADD3, ST8SIA1, P2RX1,
FOS
